Organism: Homo sapiens
Source: DisGeNET, all sources
Class: Neoplastic Process

Score below 0.1, mostly text-mined (25):
- MED12 (mediator complex subunit 12)
- PAX3 (paired box 3)
- CDKN2A (cyclin dependent kinase inhibitor 2A)
- FH (fumarate hydratase)
- TP53 (tumor protein p53)
- H3P10 (H3 histone pseudogene 10)
- BCL2 (BCL2 apoptosis regulator)
- CDC42 (cell division cycle 42)
- CDH13 (cadherin 13)
- CETN1 (centrin 1)
- FOXO1 (forkhead box O1)
- IGF1 (insulin like growth factor 1)
- IGF2 (insulin like growth factor 2)
- MME (membrane metalloendopeptidase)
- NEDD9 (neural precursor cell expressed, developmentally down-regulated 9)
- NFKB1 (nuclear factor kappa B subunit 1)
- S100A1 (S100 calcium binding protein A1)
- S100B (S100 calcium binding protein B)
- TOP2A (DNA topoisomerase II alpha)
- IFITM1 (interferon induced transmembrane protein 1)
- TNFRSF6B (TNF receptor superfamily member 6b)
- DLK1 (delta like non-canonical Notch ligand 1)
- SDF4 (stromal cell derived factor 4)
- SCYL1 (SCY1 like pseudokinase 1)
- CARMIL2 (capping protein regulator and myosin 1 linker 2)

Disease: Myomatous neoplasm
UMLS: C0282606
